Organism: Homo sapiens
Source: MSigDB 2026.2.Hs, GO biological process

Members (873):
HAX1 CISH CD44 MAP3K7 USP10 PSMB6 CASR NKX6-1 NLRP2B CITED1 GSTP1 ASAH1 CNTFR IL11RA SHPK IFITM2 CALCOCO2 CXCL6 MIR27B IL31RA ACTN4 SELE OSMR DUOX1 AQP4
TRIM6 IKBKE TRAF3IP3 RBM47 ATP5PO IL15RA SMIM30 MIR455 FOXP1 CSF1R ALPL TRIM32 STAT4 PPP2CB PALM3 COL1A1 HSPA1A KLF4 IL10 MIR30C2 GRIA1 RPS6KA5 CREB1 FASLG CCR10
TFF2 CD47 POSTN RNF220 PSMD1 NR1H2 IL38 STING1 LILRB5 CCR3 PSME2 DUSP1 IFIT3 CCL26 PSMD13 CCL22 MCL1 H2BC11 PTPRT KIT CXCL17 TRAF3IP2 MIR125A SNRNP70 IRF8
PPP1R9B MRGPRX1 EDA2R TUBA1A NSMAF SPHK1 CYBA LEF1 PSMD7 ROBO1 TNFRSF4 MIR20B KRAS GIGYF2 GPR25 BAG4 GBP1 CYP27B1 IL1RAPL2 DAPK1 NPNT RIPOR2 IL23R TNFRSF17 TRIM21
RNF185 IL1B CAPN2 MIRLET7C IRAK3 SLC1A1 MAPK13 IFNA14 IL16 GSK3B LAPTM5 IL36R GAS6 CNOT7 CDC34 ACOD1 CALCA SOX9 CSF1 SETD2 PDE2A PSMA6 CRK ARHGEF2 PTPN2
BBS2 SERPINF1 IRAK4 RHOA RIPK1 MIR31 DPYSL3 TNFSF13B IL27 INHBB OCSTAMP LILRB2 PSMA7 CCR5 MIR224 CD38 MAPK3 RRAGA ACTG2 IL5RA PSMA1 PSMB4 RAF1 TIMP3 SORL1
IL21R ST18 LEP MIR29B1 IFNA6 PSMB10 PSMB3 CTR9 MIR520C UBE2G2 TRAF6 SKIL IKBKB STAT6 CSF3 PSMD2 IFNA2 PHB1 GPS2 SRC GBP7 JAK1 IRF7 INPP5K LILRB4
TNFRSF25 FOXH1 ZFP36 TMSB4X MIR130A TIMP4 YBX3 ACKR3 SLIT3 NOTCH1 CIITA IL22RA2 PRKCA IL4 MAP2K7 EPRS1 PSMB5 POU4F1 SOS1 HCRT IL7R SOCS1 SH2B3 IL3RA CALM1
IL4R NFE2L2 EDA FCAR SYK PARP14 IL18RAP IL13RA2 PSMD3 PF4 TRAIP COL3A1 NR2C2 IRAK2 HCN1 CXCL13 EDN1 MIR138-1 STAT1 PNPT1 HSPA1B IL23A CRLF2 LILRA4 SBNO2
HSPA9 DHX9 COMMD7 USP25 SOCS3 GBP2 MIR146A CCR8 IFIT1 IL13 AFF3 EPOR MNDA PRKACA MX2 BIRC8 CXCL9 HYAL2 CARD14 FADD EDAR RUFY4 LILRB1 SIGIRR SMPD1
PENK AXL TLR2 CCL5 MIR370 ZNF268 DUOX2 IL17RE CD200 CRHBP SIRPA MIR99A MYD88 TRIM41 PSMC6 UGCG ALOX15 HMHB1 TRAF1 ACKR1 GATA3 RFFL CARD8 NAIP NFKBIZ
TNFRSF21 MIR125B1 MT2A FBN1 CCL11 IFIH1 HYAL3 IL36G CCL21 MIR98 EGR1 PELI3 METTL3 DCSTAMP UBD IFNGR1 PTPRJ ADAMTS12 KLF2 MIR149 IFITM1 CASP3 APPL1 TXK VRK2
MAPK1 BGLAP HIF1A PIK3R1 PSMA3 IL1RN AIF1 CCL8 MMP12 PYHIN1 EZR ADAM9 HCK RC3H1 CNTF IL10RB CCL24 CCL2 SHMT2 FER IL36RN CX3CR1 TBKBP1 MST1R DDOST
PSMA5 MPL RHEX CTF1 TNFSF18 AVP SMAD4 IL17REL IFNG ULK1 MIR34A PLP2 TNFRSF18 PSMC3 SHFL IL2RA IL24 LILRA2 NFKB2 NR1H3 PRLR PCK2 HAS2 SLC26A6 IL10RA
FOXO3 SPPL2B CCL4 IL3 IL12RB2 IL17RC YY1 CLCF1 SLC11A1 MAP2K5 IFNAR2 RPS6KB1 LAMP3 NR1D1 ANKRD1 RIPOR1 CDK9 IL6 NDUFA13 GPR17 EIF5A STAP1 CASP4 JAK3 CCR2
XAF1 NRDC MAP4K3 ADRM1 CSF2 SCGB1A1 NLRC5 CCL14 MAS1 RELA TPR C1QTNF4 IL2RG CALR NFAT5 MIRLET7E IL17B MIR27A RBM15 KHSRP IRAK1 IL6R THBS1 OXSR1 MIR133A1
RO60 ASS1 BIRC2 CD58 IL17A IL2 GSDME HLA-DPA1 PRL ITIH4 IL6ST SERPINA3 CTSG IL1RAP SELPLG SPI1 PYDC2 SMPD4 MAPKAPK2 IL11 ADAMTS13 RPS6KA4 HCLS1 CMKLR1 HYAL1
FGB ZFAND6 IRF5 EPO RIGI GBP3 GPR75 CSF2RA CXCL12 CFL1 KLHL20 EDN2 MIR21 IL15 MIR135A1 YTHDF2 HES1 PXDN IRGM CRLF1 NPR2 CCR6 GBA1 TAF9 CX3CL1
PSMB7 CCL16 CH25H XIAP IGBP1 IFNGR2 LILRA1 MME MRGPRX2 IL37 AGPAT2 LIFR KAT2A IFI16 ADIPOQ MIR26A1 ADAR ZFP36L1 NLRP6 BIRC3 PDX1 XCL1 PIM1 AZI2 IFNE
TNIP2 CD83 LILRA5 PTPRC ADIPOR1 HNRNPU IL2RB MIR20A LRCH1 STK39 CXCL11 IL22RA1 IFNL4 MIR181B1 APPL2 KYNU PLSCR1 STAT5B ACKR5 PSMB8 ZNF697 CAMK2A CXCL16 RARA GAPDH
EIF2AK2 AGPAT1 ACKR4 CCRL2 IL31 TIFA CXCR4 IL17F IFNA5 OAS3 OTULIN GHR NLRP7 PRPF8 MIB2 MMP2 IFNW1 F2RL1 SLC22A5 PRKN MTHFR IL18 STAT5A CCR1 ABCA1
STAT3 IL17RA NMNAT3 IFITM3 SIN3A IL25 CCDC3 PYCARD PSMC1 APOA1 HIPK1 CACTIN P4HB CDC37 OAS2 TP53 IFNL3 TRIM27 SLC34A1 TNFRSF1A PTK2B IL12B IFNLR1 CXCR1 TNFRSF13C
CXCL10 SPPL2A LILRA6 DAPK3 PDGFB PSMD6 TRAF3 TAX1BP1 IL34 NKX3-1 IFNA8 IL1A FOXC1 CD300LF TIMP2 BIRC7 TTLL12 GFI1 INHBA VCAM1 JAK2 FOS REL JAGN1 CYLD
DAB2IP LILRB3 AANAT TNF MT1X CD274 TYK2 TNFRSF1B OTUD4 PTGIS TNFSF11 PSMD8 IFNA21 CD40 GCH1 ST3GAL6 GSK3A CHI3L1 LRP8 CD70 PSMD11 MAPK7 SOCS2 IL17RB IL36A
GPER1 ZC3H12A FAS UBE2K GBP5 TRAF2 BRCA1 MEFV CASP1 BST2 IL12RB1 TANK SRF PLCB1 WBP1L PSME1 KMO DICER1 LGALS9 BBS4 TRAF5 POU4F2 TOLLIP HDAC4 PYDC1
EBI3 CEBPA GPR35 MIR204 PDE1B PSMA4 ADAMTS7 EIF4E2 TBK1 BCL2L1 ADAM10 IL20 TNFAIP3 ACKR2 CXCL8 TNFRSF11A SELL CARD16 IL1R2 WNK1 PIK3CA OAS1 AKAP6 ILK TTC1
MYLK3 MIR142 PPARG CD74 SPATA2 IRS1 IFNL1 GAL PDE12 TCF7 IL19 SEM1 CSNK2B IFNA4 ADIPOR2 PRKAA2 LDLRAP1 NFKB1 PTPN1 ITGA4 CCL3L3 USP18 FLT3 CCL7 CHUK
SIRT1 OASL USP7 CCL3 UPF1 PTPN11 SELP XCR1 CSF3R EREG PLVAP CCL23 IFNA1 TRADD CCL19 FGF23 USP29 PML LIMS1 TICAM2 MAPKAPK3 CR2 IL20RA STAT2 SLC30A8
GBP4 GH1 TLE5 ETV3 SFRP1 IRF3 MIR152 MIR24-1 SP100 PSMD12 TNFRSF14 SLC12A2 FZD4 IL13RA1 IFI27 IL33R OTOP1 ARRB2 TXNDC17 GCLC F3 IFNB1 PSMC4 ZNF675 RELB
MMP8 IFNA17 IFNL2 IL18BP CCR4 GBP6 TRIM65 SHARPIN THPO FIS1 WNT5A PSMC2 XCL2 ARG1 IRF1 PSMD4 SEC61A1 ANXA4 MIR493 CXCR6 CCL4L2 LYN ALDH1A2 LRRC70 SPP1
FOXA2 PADI2 CIB1 NUB1 MIR766 MIR324 ZBP1 NOL3 RPL13A TLR4 MAVS PSMD14 ERBIN CXCR3 PSMB1 CXCR2 CBL TRIM63 CD24 IFIT2 IL17RD IL36B CCL15 IL1R1 MKKS
SOCS4 TSLP IL20RB IFNA16 ANO1 IFNA10 TMEM102 TREM2 IFIT1B PTPN6 FCER1G LEPR MAPK11 IL9R RBMX SRSF1 PARP9 PYDC5 APP TMC8 AKAP12 ZFP36L2 TIMP1 CCL18 PSMB2
LILRA3 SAMHD1 YTHDC2 AIM2 ADAM17 USP27X YTHDF3 CXCR5 ENTREP1 DOCK8 CPNE1 BCL2 OSM PRKCI DCST1 P3R3URF IL12A MIRLET7A1 IL9 NR1H4 CCL13 MIR342 YAP1 CLDN1 RNF113A
HTRA2 XBP1 CEACAM1 PSMB9 CDK5R1 ASAH2 IL33 ISG15 GNAI1 MIR101-1 MUL1 IL18R1 TRIM56 IFNK IFNA7 CCR7 LCN2 PSMC5 SYNCRIP IFNAR1 CCL25 NUMBL IL7 SOCS5 CCR9
CAMP PSMA2 GREM2 DNAJA3 MIR433 IL27RA MX1 IL5 TNFRSF19 TRIM44 SLIT2 PID1 SNCA AKT1 CSF2RB IFIT5 CEBPB MIR1246 CCL1 CD4 NFKBIA CASP8 CRIPTO

Set: GOBP_RESPONSE_TO_PEPTIDE
response to peptide
Exact source: GO:1901652
